Organism: Homo sapiens
Source: Alliance of Genome Resources disease annotations
Evidence codes: IAGP association of genotype and phenotype; IEA electronic annotation

Associated genes (1):
- SOX10 (SRY-box transcription factor 10): implicated via orthology, IEA based on Sox10 (Mmu) | implicated, IAGP

Disease: Waardenburg syndrome type 4C
A Waardenburg syndrome characterized by pigmentary abnormalities of the hair, skin, and eyes, congenital sensorineural hearing loss, and Hirschsprung disease that has material basis in heterozygous mutation in the SOX10 gene on chromosome 22q13.
Identifier: DOID:0110955
Synonyms: Waardenburg syndrome type IVC; WAARDENBURG SYNDROME WITH HIRSCHSPRUNG DISEASE, TYPE 4C; Waardenburg Syndrome With Hirschsprung Disease, Type 4c Waardenburg Syndrome, Type Ivc; WS4C
Parent terms: is a Waardenburg Syndrome Type 4
